NCIH1793 LUNG TenPx17
Homo sapiens, Enrichr library CCLE Proteomics 2020

Set type: proteins with high abundance in a cell line or tissue by mass spectrometry
Resource: https://portals.broadinstitute.org/ccle

Genes (412):
WWC2, MAP1LC3A, FCHO2, TMOD1, LZTR1, KATNAL2, STX2, SNX21, KLHDC10, NPR3, HYCC2, PTPN23, ECPAS, AHNAK, MAOA, FLNB, SAC3D1, HMOX1, HIP1R, CES1, PRKAR2B, RBL2, MT-ATP6, FBXW11, NDUFAF7,
SMG8, CTNNAL1, DGKA, ALAD, WDR18, PIP4K2A, QARS, TCEAL9, SCRN3, PRKCD, PIP5K1C, CACNA1A, TRAPPC1, G6PD, PGD, LACTB2, GLTP, GLB1L2, CACNA1F, DHX30, UBQLN2, PLCG1, SLF1, MID2, TSC22D3,
BDH2, CA13, DCLRE1C, NCAPG, UGP2, MAPRE3, TRAM1, FGD4, MAPK1, ABLIM3, GSTT1, HSDL1, HOOK3, DYNC1H1, MTSS2, NAMPT, EIF5A2, PACSIN2, NRCAM, CD7, TBC1D13, ACSL1, DYNLRB1, WDR47, KLHDC4,
FPGS, BTBD2, RASA2, COMMD9, PFKM, VSTM2L, ABHD4, FERMT2, ZZEF1, GRM5, POC1A, CYLD, BNIP2, BTRC, FGD1, SLC35B4, MEGF9, SNTB2, TPST2, FRYL, TGS1, PFKFB2, FAM120A, ZNFX1, DCTN1,
GALNT10, ZDHHC3, PEA15, OSBPL9, ITGBL1, MCUB, FERRY3, ATIC, PTPA, MCMBP, YIPF6, DMXL1, SPIN2B, CHML, ZHX3, CAMKMT, TUBA4A, STK33, LGALS1, NAPA, COMMD7, SMC2, CLASP1, PTP4A2, FLCN,
KATNAL1, XPOT, SLC25A20, PDE12, IFT25, GFRA1, TDP2, RYBP, NXT2, PRKACA, NUDT11, CXCR4, DPP8, TXN, UAP1L1, RWDD4, ANXA4, DDHD2, RNF166, GGT5, PDCL, GSR, NRG1, CCDC57, MARCHF7,
DISP2, DYNC1LI1, GATD1, EEF1A1, RC3H2, ZDHHC23, XYLT1, APPL1, ARPC2, CTAG1A, PLPP1, SLFN14, ACTR1A, NCAM1, TANGO6, IMPA2, PRKAB2, ABRAXAS1, CERT1, RBM20, ALPG, UBE2E3, OTULINL, ARL6IP5, FOCAD,
ADH5, MAPKAPK3, PHLPP1, FHIP2A, DCTN3, PRKAR1A, NIPSNAP3A, TM2D1, TMEM43, GMPR, MAP2K7, ASPHD2, FNTA, SLC47A1, YIF1B, TBC1D15, TF, CDKN3, MYO1E, FLNA, CYP4F3, BTBD1, BRCA2, GJC1, ATP8B3,
UPK2, MAP3K2, TP53I3, PROS1, MSRA, EEIG1, ZNF536, PRKRA, EIF2B1, MAP2, USP9X, CTAG2, NPTX2, UBA3, VPS13A, RAB39A, SLC25A16, GPX4, MARS2, MEGF8, C16orf96, PFKFB3, GBE1, VCL, AKAP10,
NACC2, YWHAQ, COMMD3, GCLM, MAP1B, STOM, EPM2AIP1, STBD1, KCTD3, EMP3, RADX, MGLL, ACTR3, NAE1, CAD, PEG10, PLPP3, SESTD1, DEPTOR, DOCK11, UGDH, CARD19, SBNO1, PPP2CB, HACD1,
SMAD3, BAG3, LRRC20, SAGE1, NDRG3, KCTD8, AKAP13, CYP3A7, CCDC93, AP4M1, FNBP1, RIPK4, AHCY, PER2, MYD88, JAK1, HECTD3, REEP1, MSN, CDC20, WDCP, MAP3K20, GAPVD1, TNS2, CLIP1,
AHCYL2, AGTPBP1, CEACAM6, PTGR1, BFAR, CSE1L, PPP2R5A, ENDOG, FCHO1, RETREG2, NCAPD2, HS1BP3, KIF15, AGFG2, DAB2IP, SLC35D1, TRIM72, PYGM, ARIH2, TMEM38B, MAEL, AP5B1, EIF4E2, DDX19A, TP53RK,
PRRT3, TTI1, MEMO1, RHOBTB3, MRPS9, COPS7B, HSPB1, VSIG10, SPAG9, KCTD12, JSRP1, TUBB4A, EHD2, METTL8, CLIC2, ELP6, RANBP6, ETV1, PAMR1, DPYSL2, VPS4A, TXNRD1, SH3GL1, CSNK1G1, GSK3B,
TRIM31, TMEM245, ACAP2, TKT, TTC28, AKR1D1, DNAJB4, TUBB4B, KCTD9, GAN, ATG2B, PTPN9, GOLGA8O, INA, MAGEA3, PIGM, SKIC2, PRKCA, SRPK2, TRIM47, SPRYD7, SEC14L2, MT1G, ANKRD44, NRDC,
METTL6, ANAPC11, GNPDA1, RSPRY1, DPP9, HSPBP1, PCYT2, SHPK, WWTR1, SPP1, CIT, JAGN1, ELP1, RECK, PDCD6IP, NDRG4, TALDO1, DNAJB2, OSBPL10, WRAP73, STK24, FAM20C, KATNB1, MTMR9, PRKCE,
SLCO2A1, PLS3, ATL1, RABGAP1, LPIN1, FER1L6, DYNLT1, CIP2A, APH1B, PDLIM2, TSPAN7, FKBP5, APBA1, GIPC1, DMGDH, MON2, ANK2, PFKP, ATG9A, RNF25, CDT1, TLR9, HABP4, SRGAP1, TLE1,
NEXN, STARD7, XPO7, MAP2K2, CNOT7, EIF2B5, ARPC1B, SMYD2, ALK, ALDH1A2, SELENOO, ANKRD52
